# DNA translocase activity

Organism: Escherichia coli K-12
Source: Gene Ontology annotations
Aspect: molecular function
Evidence codes: IBA biological aspect of ancestor; IDA direct assay

Generation of movement along a single- or double-stranded DNA molecule, driven by ATP hydrolysis.

Genes annotated directly (5):
- lhr (ATP-dependent helicase Lhr): contributes to, IDA PMID:33744958
- recB (exodeoxyribonuclease V subunit RecB): enables, IDA PMID:9150267
- ftsK (cell division DNA translocase FtsK): enables, IDA PMID:16301526; IDA PMID:19246541; IDA PMID:19854947; IBA
- uvrD (DNA helicase II): enables, IDA PMID:25883359; IDA PMID:2942537
- mfd (transcription-repair coupling factor): enables, IDA PMID:12086674; IDA PMID:24554077; IDA PMID:25961799; IDA PMID:29224782; 1 more

Further genes annotated to more specific terms (1):
hsdR

Identifier: GO:0015616
Parent terms: is a ATP-dependent activity, acting on DNA
Child terms with annotated genes: type I site-specific deoxyribonuclease activity (1)
